rough endoplasmic reticulum
Arabidopsis thaliana, Gene Ontology annotations

The rough (or granular) endoplasmic reticulum (ER) has ribosomes adhering to the outer surface; the ribosomes are the site of translation of the mRNA for those proteins which are either to be retained within the cisternae (ER-resident proteins), the proteins of the lysosomes, or the proteins destined for export from the cell. Glycoproteins undergo their initial glycosylation within the cisternae.

Identifier: GO:0005791
Synonyms: RER; rough ER
Parent terms: is a endoplasmic reticulum
Child terms with annotated genes: rough endoplasmic reticulum membrane (14)
Aspect: cellular component
Evidence codes: IDA direct assay

Genes annotated directly (4):
- BGLU4 (beta glucosidase 4): located in, IDA PMID:39603578
- CYP706A3 (cytochrome P450, family 706, subfamily A, polypeptide 3): located in, IDA PMID:31628167
- BGLU1 (Glycosyl hydrolase superfamily protein): located in, IDA PMID:39603578
- BGLU3 (beta glucosidase 2): located in, IDA PMID:39603578

Further genes annotated to more specific terms (14):
ATERDJ2A, AT1G78720, AT2G34250, AT2G18770, AT5G50460, AT4G30600, SETH2, AT3G48570, AT5G05670, AT4G24920, AT5G60460, AT3G60540, SEC61 BETA, ATERDJ2B
